Organism: Homo sapiens
Source: Harmonizome dataset GO Biological Process Annotations
Set type: biological process
Association: gene-biological process associations from curated gene annotations
Measurement: association by literature curation

Genes (12):
POLL, PMS2, MSH6, POLQ, ADAR, NUGGC, MSH2, UNG, AICDA, EXO1, MLH1, POLM

Set: somatic diversification of immune receptors via somatic mutation
The process in which immune receptor genes are diversified through somatic mutation. (Gene Ontology, GO_0002566)
Link: http://amigo.geneontology.org/amigo/term/GO:0002566
